posterior polymorphous corneal dystrophy 4
Rattus norvegicus, Rat Genome Database disease ontology annotations

A posterior polymorphous corneal dystrophy that is characterized by an irregular posterior corneal surface with occasional opacities of variable size and shape and that has material basis in heterozygous mutation in the GRHL2 gene on chromosome 8q22.

Identifier: DOID:0080669
Synonyms: PPCD4
Parent terms: is a autosomal dominant disease; is a posterior polymorphous corneal dystrophy
Evidence codes: ISO sequence orthology

Genes annotated directly (1):
- Grhl2 (grainyhead-like transcription factor 2): ISO from OMIM; ISO from ClinVar PMID:24033266
